# RNA lariat debranching enzyme activity

Organism: Homo sapiens
Source: Gene Ontology annotations
Aspect: molecular function
Evidence codes: IBA biological aspect of ancestor; IEA electronic annotation; IMP mutant phenotype

Catalysis of the hydrolysis of branched RNA structures that contain vicinal 2'-5'- and 3'-5'-phosphodiester bonds at a branch point nucleotide.

Genes annotated directly (1):
- DBR1 (debranching RNA lariats 1): enables, IMP PMID:10982890; IMP PMID:29474921; IBA; IEA

Identifier: GO:0008419
Parent terms: is a RNA endonuclease activity producing 5'-phosphomonoesters, hydrolytic mechanism
